Relations of Homo sapiens PTGDR2 in curated interaction databases, through Pathway Commons

PTGDR2 interacts with ANKRD13C (BioGRID) [PMID 20959461]; F7 (BIND) [PMID 10196120]; JKAMP (BioGRID) [PMID 23798571]; PTGDR (BioGRID) [PMID 21930295]; RNF5 (BioGRID) [PMID 23798571].